# Alpha cell:Pancreas

Organism: Homo sapiens
Source: Enrichr library CellMarker Augmented 2021
Set type: marker genes of a cell type
Resource: http://biocc.hrbmu.edu.cn/CellMarker/

Genes (18):
CRYBA2, FEV, GBA1, GCG, HMGB3, IRX2, KLHL41, LDB2, LOXL4, MAFB, PGR, PLCE1, PTGER3, RFX6, RGPD4, SMARCA1, TM4SF4, UBA2
